Kinome_3045
Homo sapiens, DSigDB

Evidence: kinase inhibitor profiling, Roche panel

Targets (1):
- CSNK2A1 (casein kinase 2 alpha 1): Ki 3.98107 nM
